# regulation of renin secretion into blood stream

Organism: Rattus norvegicus
Source: Gene Ontology annotations
Aspect: biological process
Evidence codes: IMP mutant phenotype; ISO sequence orthology

Any process that modulates the frequency, rate or extent of renin secretion into blood stream.

Genes annotated directly (2):
- Gja5 (gap junction protein, alpha 5): acts upstream of or within, ISO
- Kcnn4 (potassium calcium-activated channel subfamily N member 4): involved in, IMP PMID:25715999

Further genes annotated to more specific terms (4):
F2r, F2rl1, Olr59, Pde1c

Identifier: GO:1900133
Synonyms: regulation of renin release into blood stream
Parent terms: is a regulation of systemic arterial blood pressure; is a regulation of endocrine process; is a regulation of protein secretion; is a regulation of renal system process
Regulates: regulates renin secretion into blood stream
Child terms with annotated genes: negative regulation of renin secretion into blood stream (2); positive regulation of renin secretion into blood stream (2)
